Organism: Homo sapiens
Source: miEAA, miRTarBase mature

microRNAs (1):
- hsa-miR-142-3p

microRNA set: MESP2
